# cone photoreceptor outer segment (GO:0120199)

Organism: Mus musculus
Source: miEAA, GO Annotations indirect mature

microRNAs (14):
mmu-miR-669f-3p, mmu-miR-362-5p, mmu-miR-466d-3p, mmu-miR-466a-3p, mmu-miR-297b-3p, mmu-miR-3086-3p, mmu-miR-337-3p, mmu-miR-1950, mmu-miR-3074-5p, mmu-miR-466e-3p, mmu-miR-669m-3p, mmu-miR-467g, mmu-miR-466n-3p, mmu-miR-741-3p
